Organism: Dictyostelium discoideum
Source: Gene Ontology annotations
Aspect: biological process
Evidence codes: IBA biological aspect of ancestor

Genes annotated directly (1):
- DDB_G0282221 (hypothetical protein): involved in, IBA

Further genes annotated to more specific terms (1):
- DDB_G0290985 (hypothetical protein)

GO term: regulation of circadian rhythm
Any process that modulates the frequency, rate or extent of a circadian rhythm. A circadian rhythm is a biological process in an organism that recurs with a regularity of approximately 24 hours.
Identifier: GO:0042752
Parent terms: is a regulation of biological process
Regulates: regulates circadian rhythm
Child terms with annotated genes: entrainment of circadian clock (1)
